# 19658189-TableS8c

Organism: Homo sapiens
Source: Harmonizome dataset GeneSigDB Published Gene Signatures
Set type: PubMedID
Association: gene-PubMedID associations by PubMedID of publication reporting gene signature
Measurement: association by data aggregation

Genes (61):
ABLIM1, ABRA, ACTA2, ACTN2, AFDN, ANK1, ANK2, AVIL, CAPZA2, CDC42EP3, CGNL1, CLIC5, CORO2B, CTNNA3, DMTN, DYNC1I1, DYNLL2, DYNLT1, FLNC, FYB1, GSN, HAX1, KLHL2, LSP1, MTSS1,
MYBPC3, MYH11, MYH6, MYH7, MYH7B, MYL2, MYL3, MYL4, MYL7, MYL9, MYO18B, MYO1G, MYOT, MYRIP, NEBL, PALLD, PDLIM5, RASIP1, SMTN, SORBS1, SORBS2, SPTA1, SPTB, SPTBN1, SPTBN5,
STK38L, SVIL, TLN2, TNNC1, TNNI1, TNNI3, TNNT2, TNNT3, TPM1, TPM2, WAS

Study: PMID:19658189
Link: http://genesigdb.org/genesigdb/signaturedetail.jsp?signatureId=19658189-TableS8c
